Organism: Gallus gallus
Source: Gene Ontology annotations
Aspect: biological process
Evidence codes: IBA biological aspect of ancestor; IEA electronic annotation

Genes annotated directly (2):
- PHLDB1 (pleckstrin homology like domain family B member 1): involved in, IBA; IEA
- PHLDB2 (pleckstrin homology like domain family B member 2): involved in, IBA; IEA

Genes annotated directly: involved in, IEA (8):
- COL4A1 (collagen type IV alpha 1 chain)
- DAG1 (dystroglycan 1)
- FERMT1 (fermitin family member 1)
- FLRT2 (fibronectin leucine rich transmembrane protein 2)
- HMCN1 (hemicentin 1)
- ITGB1 (integrin subunit beta 1)
- PRICKLE1 (prickle planar cell polarity protein 1)
- PXDN (peroxidasin)

Further genes annotated to more specific terms (8):
A0A8V0ZAN4, LAMB1, LAMB2, LAMB4, LOC101748153, NTN4, NTN4L, PCMTD2

GO term: basement membrane organization
A process that is carried out at the cellular level which results in the assembly, arrangement of constituent parts, or disassembly of the basement membrane.
Identifier: GO:0071711
Synonyms: basement membrane organisation
Parent terms: is a extracellular matrix organization
Child terms with annotated genes: basement membrane assembly (9)
